Organism: Macaca mulatta
Source: Gene Ontology annotations
Aspect: molecular function
Evidence codes: IBA biological aspect of ancestor; IEA electronic annotation

Genes annotated directly (4):
- FPR2: enables, IBA
- A0A1D5RJZ6: enables, IBA
- FPR1: enables, IBA; IEA
- FPR3: enables, IBA

GO term: N-formyl peptide receptor activity
Combining with an N-formyl peptide to initiate a change in cell activity.
Identifier: GO:0004982
Synonyms: Fmet-leu-phe receptor
Parent terms: is a G protein-coupled peptide receptor activity
